Organism: Homo sapiens
Source: Harmonizome dataset GWAS Catalog SNP-Phenotype Associations
Set type: phenotype
Association: gene-phenotype associations by manual GWAS curation
Measurement: genetic association by data aggregation from genome-wide association and other genetic association studies

Genes (12):
XXYLT1 SAXO1 PIEZO2 ANKS1A LAMA1 THSD7B DLST NCOA2 LOC102724766 CDH8 NALCN SLC35D2

Gene set: Non-small cell lung cancer
Link: https://www.ebi.ac.uk/gwas/search?query=Non-small cell lung cancer
